GO term: beta-tubulin binding
Species: Xenopus laevis
Database: Gene Ontology annotations
Description: Binding to the microtubule constituent protein beta-tubulin.
Identifier: GO:0048487
Synonyms: beta tubulin binding
Parent terms: is a tubulin binding
Aspect: molecular function
Evidence codes: IEA electronic annotation; ISS sequence or structural similarity

Genes annotated directly (3):
- vapb.S (VAMP (vesicle-associated membrane protein)-associated protein B and C S homeolog): enables, ISS
- spast.S (spastin S homeolog): enables, ISS
- fgf13.L (fibroblast growth factor 13 L homeolog): enables, ISS

Genes annotated directly: enables, IEA (5):
ift74.L, ift74.S, tbca.L, tbca.S, tbcd.L
